# CDKL3 (cyclin dependent kinase like 3)

Organism: Homo sapiens
Source: KEA3, HIPPIE library
Content: binding partners from HIPPIE

Interacting proteins (18):
APP, ATG4A, CDK6, CDKL3, FXR2, GGA1, GOLGA2, HSPA8, KRTAP10-9, LRRK2, LZTS2, MDFI, MTUS2, SNRNP70, SRPK1, STAMBP, TTF2, ZBTB8A
